PIK3R2
Homo sapiens, Enrichr library BioPlex 2017

Set type: proteins that physically interact with the named protein or belong to its complex
Resource: http://bioplex.hms.harvard.edu/

Genes (16):
EFNB2 FLRT1 HAUS1 HAUS4 HAVCR2 MANSC1 PIK3CB PIK3R1 PIK3R3 PRMT2 PTGER3 RCBTB2 RNF19B SKAP1 TGFBR2 TMEM52B
